Organism: Mus musculus
Source: MSigDB 2026.2.Mm, Mammalian Phenotype Ontology

Members (8):
- Arg1 (arginase, liver)
- Agxt2 (alanine-glyoxylate aminotransferase 2)
- Bcs1l (BCS1 homolog, ubiquinol-cytochrome c reductase complex chaperone)
- Otc (ornithine transcarbamylase)
- Ass1 (argininosuccinate synthetase 1)
- Asl (argininosuccinate lyase)
- Nags (N-acetylglutamate synthase)
- Oat (ornithine aminotransferase)

Gene list: MP_ABNORMAL_CIRCULATING_CITRULLINE_LEVEL
aberrant concentration in the blood of citrulline, N5-carbamoyl-L-ornithine, an alpha amino acid not found in proteins
Exact source: MP:0020835
